# negative regulation of IRE1-mediated unfolded protein response

Organism: Xenopus laevis
Source: Gene Ontology annotations
Aspect: biological process
Evidence codes: ISS sequence or structural similarity

Any process that stops, prevents or reduces the frequency, rate or extent of the IRE1-mediated unfolded protein response.

Genes annotated directly (1):
- hspa5.L (heat shock protein family A (Hsp70) member 5 L homeolog): acts upstream of or within, ISS

Identifier: GO:1903895
Synonyms: down regulation of endoplasmic reticulum unfolded protein response; IRE1 signaling; down regulation of IRE1 branch of UPR; down regulation of IRE1-mediated unfolded protein response; down regulation of UPR signaling by IRE1 stress sensor; down-regulation of endoplasmic reticulum unfolded protein response; IRE1 signaling; down-regulation of IRE1 branch of UPR
Parent terms: is a negative regulation of endoplasmic reticulum unfolded protein response; is a regulation of IRE1-mediated unfolded protein response
Regulates: negatively regulates IRE1-mediated unfolded protein response
